ALX1 human tf ARCHS4 coexpression
Homo sapiens, Enrichr library ARCHS4 TFs Coexp

Set type: genes whose expression correlates most with the named gene across public RNA-seq samples
Resource: http://amp.pharm.mssm.edu/archs4

Genes (299):
AC012512.1, AC090498.1, ADISSP, AK6, AL592183.1, ALG6, ALG8, ANKRD26P3, ANXA2P3, ANXA5, ARV1, ATP5PB, ATP5PDP3, ATP5PO, BAG2, BIRC7, BOLA2B, BOLA3, BRIX1, BTF3, BX255923.2, C11orf24, C1orf122, C1orf198, C1orf53,
C1QBP, C8orf88, CALM2P4, CAMK2N2, CCDC43, CCDC74BP1, CCDC86, CCT3, CCT4, CCT5, CD63, CDC123, CDC20, CDC42P2, CDC6, CDH19, CDK2, CDKN2A, CDX4, CENPW, CISD1, CMTM8, CNPY2, COPS7B, COX17,
COX5A, COX7C, CSE1L, CTD-2510F5.6, CTPS1, CTU1, CTU2, CWC15, DCLRE1B, DCTPP1, DDX49, DIPK1B, DNAJC2, DOCK11P1, DRC12, DYNC2H1, E2F3, EBNA1BP2, EEF1AKMT2, EEF1E1P1, EIF1AX, EIF3J, EIF4E2P2, EMC4, EMC8,
EME1, EMG1, ENY2, ERCC6L, ESPL1, FAIM, FDCSP, FKBP7, GAL, GCNT1P3, GCSH, GDF3, GINS2, GINS3, GLO1, GLRX3, GMNN, GPN3, GPS1, GRPEL1, GSTP1, GTF2A2, H2AZ1, HDDC2, HMGN1P2,
HOXB2, HOXD13, HPRT1, HS3ST3A1, HSD17B10, IGHVII-28-2, IGHVII-30-43, IKBIP, IPO4, IQCF1, ISG15, ISL2, KIF4A, LDHBP2, LRR1, LSM6, LYAR, MAD2L1, MAIP1, MALSU1, MCAT, METTL5, MIS18A, MITF, MKKS,
MLANA, MOB2, MPC1, MRPL12, MRPL14, MRPL15, MRPL18, MRPL21, MRPL3, MRPL36, MRPL39, MRPL51, MRPL58, MRPS15, MRPS18A, MRPS18C, MRPS6, MTFP1, MTHFD1L, MTHFS, MVK, MZT1, NABP2, NACA, NDUFA12,
NDUFA6, NDUFAF2, NDUFB2, NDUFC2, NDUFS6, NEDD8, NKX1-2, NKX2-4, NME1, NME2, NOP14, NPB, NPM1, NPM1P11, NQO1, NTHL1, NUFIP1, NUP155, OLA1P1, PAGR1, PDCD5, PDCD5P1, PHB1, PIN4, PINX1,
PIR, PLEKHA4, PNPLA4, POLR2I, POLR3D, POMP, POP7, POPDC3, PPA1, PPIL1, PRDM13, PRDX4, PROCR, PSMB2, PSMB7, PSMG1, PTBP1P, PTS, RAN, RBMX2, RBP7, RNF7, RP1-241P17.4, RP11-113C12.2, RP11-256G5.1,
RP11-332L8.1, RP11-3L10.3, RP11-475C16.1, RP11-520P18.1, RP11-64K12.1, RP11-6J24.3, RP11-864N7.2, RP3-334F4.2, RP3-455J7.3, RPL10A, RPL12P39, RPL19P18, RPL21P104, RPL31P63, RPL32, RPL34P21, RPL35, RPL35P1, RPL36, RPL36A, RPL36A-HNRNPH2, RPL37A, RPL6P8, RPS10, RPS15,
RPS17, RPS20P31, RPS26P2, RPS28, RPS3AP9, RPS4X, RPS6P20, RPS7, RPS7P13, RPS7P5, RPS8, RTRAF, S100A13, SEM1, SFXN4, SLC24A5, SLC25A13, SLC25A5, SLC45A2, SMAD7, SMIM11B, SNRNP48, SNRPC, SNRPD2, SNRPD3,
SNRPF, SNU13, SOD1, SOX10, SPRTN, SRM, SSB, SSBP1, ST6GALNAC3, STOML2, SUMO1, SUMO2, SURF2, TAC3, TCOF1, TEX36, TFAP2A, TFPT, TIGAR, TIMM10, TIMM13, TIMM9, TMEM177, TMEM223, TMEM69,
TMEM98, TOMM22, TOMM5, TRAM1L1, TRMT10C, TROAP, TRPM1, TTK, TUFM, TYR, TYRP1, UBA2, UBE2C, UBE2E2, UBE2T, UCHL3, UQCRH, URB2, URM1, UXT, VRK1, ZCCHC9, ZNF665, ZNF678
